Platanus orientalis: curated Gene Ontology annotations
Source: UniProt-GOA
Evidence codes: ISS sequence or structural similarity

triose-phosphate isomerase activity (molecular function, GO:0004807)
- P85814 (Triosephosphate isomerase): enables, ISS
